GO term: tRNA (guanine(37)-N1)-methyltransferase activity
Species: Drosophila melanogaster
Database: Gene Ontology annotations
Description: Catalysis of the reaction: S-adenosyl-L-methionine + guanine(37) in tRNA = N(1)-methylguanine(37) in tRNA + S-adenosyl-L-homocysteine.
Identifier: GO:0052906
Synonyms: tRNA (guanine(37)-N(1))-methyltransferase activity; tRNA (guanosine(37)-N(1))-methyltransferase activity; tRNA (guanosine(37)-N1-)-methyltransferase activity
Parent terms: is a tRNA (guanine) methyltransferase activity
Aspect: molecular function
Evidence codes: IEA electronic annotation

Genes annotated directly (1):
- CG32281 (uncharacterized protein): enables, IEA
